Organism: Homo sapiens
Source: Harmonizome dataset HMDB Metabolites of Enzymes
Set type: metabolite
Association: protein-metabolite associations by manual literature curation
Measurement: association by literature curation

Genes (34):
- PNPLA3 (patatin like domain 3, 1-acylglycerol-3-phosphate O-acyltransferase)
- LPL (lipoprotein lipase)
- APOA5 (apolipoprotein A5)
- PNLIPRP2 (pancreatic lipase related protein 2 (gene/pseudogene))
- CES1 (carboxylesterase 1)
- APOE (apolipoprotein E)
- CPT1B (carnitine palmitoyltransferase 1B)
- CPT2 (carnitine palmitoyltransferase 2)
- SLC27A1 (solute carrier family 27 member 1)
- PLB1 (phospholipase B1)
- PNLIP (pancreatic lipase)
- LIPE (lipase E, hormone sensitive type)
- CETP (cholesteryl ester transfer protein)
- APOB (apolipoprotein B)
- APOA1 (apolipoprotein A1)
- MOGAT2 (monoacylglycerol O-acyltransferase 2)
- PNPLA4 (patatin like domain 4, phospholipase and triacylglycerol lipase)
- APOC3 (apolipoprotein C3)
- LIPG (lipase G, endothelial type)
- DGAT2 (diacylglycerol O-acyltransferase 2)
- DGAT1 (diacylglycerol O-acyltransferase 1)
- LIPC (lipase C, hepatic type)
- CD36 (CD36 molecule (CD36 blood group))
- LIPF (lipase F, gastric type)
- P4HB (prolyl 4-hydroxylase subunit beta)
- MOGAT1 (monoacylglycerol O-acyltransferase 1)
- MOGAT3 (monoacylglycerol O-acyltransferase 3)
- MGLL (monoglyceride lipase)
- APOA4 (apolipoprotein A4)
- CEL (carboxyl ester lipase)
- CPT1A (carnitine palmitoyltransferase 1A)
- MTTP (microsomal triglyceride transfer protein)
- LIPA (lipase A, lysosomal acid type)
- PNLIPRP1 (pancreatic lipase related protein 1)

Gene set: TG(14:0/18:4(6Z,9Z,12Z,15Z)/22:2(13Z,16Z))
Link: http://www.hmdb.ca/metabolites/HMDB42801
